Organism: Rattus norvegicus
Source: Alliance of Genome Resources disease annotations
Evidence codes: IEA electronic annotation

Associated genes (1):
- Usp48 (ubiquitin specific peptidase 48): implicated via orthology, IEA based on USP48 (Hsa)

Disease: autosomal dominant nonsyndromic deafness 85
An autosomal dominant nonsyndromic deafness that has material basis in heterozygous mutation in the USP48 gene on chromosome 1p36.
Identifier: DOID:0070605
Synonyms: Deafness, autosomal dominant 85; DFNA85; HEARING LOSS, AUTOSOMAL DOMINANT 85
Parent terms: is a autosomal dominant nonsyndromic deafness
